GO0034237 protein kinase a regulatory subunit binding
Rattus norvegicus, miEAA, miRWalk GO mature

microRNAs (3):
- rno-miR-290
- rno-miR-26b-5p
- rno-miR-543-5p
